# Bardet-Biedl syndrome 10

Organism: Danio rerio
Source: Alliance of Genome Resources disease annotations
Evidence codes: IEA electronic annotation

A Bardet-Biedl syndrome that has material basis in homozygous or compound heterozygous mutation in the BBS10 gene on chromosome 12q21.

Associated genes (2):
- bbs10 (Bardet-Biedl syndrome 10): implicated via orthology, IEA based on BBS10 (Hsa), Bbs10 (Mmu)
- cct5 (chaperonin containing TCP1, subunit 5 (epsilon)): implicated via orthology, IEA based on CCT5 (Sce)

Identifier: DOID:0110132
Synonyms: Bardet-Biedl syndrome type 10; BBS10; BBS10-related condition
Parent terms: is a Bardet-Biedl syndrome
